Organism: Homo sapiens
Source: ChEA3 tissue library, cervix
Content: genes co-expressed with the factor in samples of this tissue

Co-expressed genes (300):
FRMD5, XRRA1, LATS1, CNTLN, THUMPD1, ATF7IP, KIAA0232, USP46, ARHGAP22, FAXDC2, ZNF180, RASA1, FILIP1L, PCNX4, TECRL, NAPEPLD, ZNF780A, CLN5, TBCK, CCDC169, ECM2, GADL1, ALS2, CEP128, GIGYF2,
REST, PYGO1, ZYG11B, AKAP11, CCDC91, AAK1, PPIP5K2, EPPIN, FAM149B1, CHD9, PDS5B, ZNF37BP, BPTF, SLC38A4, STAG1, ZNF471, SSBP2, RBL1, INTU, POC1B, ABAT, RBM12, NDRG4, AKR1B15, ZNF841,
GJC1, ZNF45, ERCC6L2, MLH3, CCDC122, PUS7L, ZNF562, ARID2, TIGD1, DMTF1, ERVFRD-1, SPATA7, MTMR10, HCFC2, CYB5R4, YPEL1, ZSCAN30, SEC14L5, ATXN7L1, TRAPPC11, RP11-124L9.2, ZNF84, ZNF252P, FAM120B, ERVW-1,
LDHAL6CP, DNAAF9, FBXO11, RP11-453N18.1, UNC80, B4GALNT2, ASH1L, MAP3K4, MED13, SHC4, NAV3, B3GAT1, PBRM1, GPATCH2L, MTAP, AC013461.1, RP11-749H20.3, KATNAL1, OGN, TRAPPC3L, SMAD2, POTEC, CAPS2, ZNF224, ZBTB38,
DELEC1, REV3L, SEC23IP, CKMT2, TMC2, FNTA, SCUBE3, ZNF655, DOCK1, SNX19, FRYL, ZNF415P1, APOL4, USP34, ACSM2A, ADAM32, BRD10, CALHM5, NUTM2G, HUNK, CCSER2, FGF13, TEX9, HSD17B2, ZNF611,
DCAF13P2, SP3, TRAPPC8, RNF217, MBNL1, SPDYE10, CEP170, SFT2D2, WHAMMP2, VPS13B, ZMYM2, TBC1D5, EPS15P1, ZNF721, ZNF587B, ZNF37A, NSD3, GOSR2, SLC4A3, PACRGL, RUFY2, PRDM5, CFAP69, ZNF544, AFF4,
ZFPM2, RUNX1, MCFD2, SLF2, HELZ, AGO4, SMC6, ARL5A, ANKRD50, YLPM1, OMG, G6PC1, BLOC1S6, DDX18P5, MTMR9, SENP6, CLASP1, DZIP1, MATR3, SOS2, DNAJC13, ZNF189, RP11-203I2.2, RABGAP1, AP002962.1,
MEGF11, VIL1, TSPYL3, DNAH11, RPAP2, HNRNPRP1, SLC6A20, MPDZ, NBPF10, ZNF426, TPM3P9, ORC4, DDHD1, CYB5R5, DNALI1, ZNF827, ZNF571, APLF, OTUB2, CCDC136, ZFAND5, OMD, STK33, FER, MIS18BP1,
CSRNP2, ARID1B, PPM1A, TEX10, ATP10B, SCAF11, FAM228B, TMEM192, ZNF780B, AGPAT4, DHX36, ZNF445, ZNF28, SNX5, MMS22L, CEP68, PSMD10P1, IGFL4, ZNF542P, SNX14, MAP4K5, SMARCAD1, MAB21L3, EPS15, SMAD5,
NXNL2, EFCAB6, PIBF1, NOPCHAP1, FAM135A, ZNF75D, RAD50, PIK3CA, LMBR1, PATE4, MAPK8, TMEM117, ARHGAP5, MARK3, DDX18P1, PPFIBP1, YAF2, FBXO15, FANCM, UHRF2, STX19, TENT2, LRRN3, RANBP17, PANK2,
RP11-1264N5.1, MCM9, PLEKHA5, UTRN, EFHC1, METTL21C, HMGB1P14, PCM1, FRK, PCMTD1, RP11-646I6.3, ABRA, RC3H2, LRRC4, TMEM182, ZNF431, METTL14, SETBP1, TANC2, MAP3K12, SLC30A9, VPS54, MAP10, ZNF507, EVC,
TOGARAM1, INO80D, ZPBP2, GUF1, LRBA, TBC1D8B, G2E3, DYNC1LI2, CLOCK, NIN, MYO6, STXBP5L, RP11-484L7.2, ASPN, RFX3, ZNF85, OR7E59P, OPHN1, COG5, INSYN2A, TJP1, UBR3, HELLS, PDE5A, ZDHHC21

Transcription factor: ZNF480 (zinc finger protein 480)
